Organism: Mus musculus
Source: CellMarker 2.0
Tissue: Bone marrow
Condition: Melanoma

Marker genes (1):
- Ly6g (lymphocyte antigen 6 family member G): experiment (PMID 30721153)

Cell type: Myeloid derived suppressor cell (MDSC), Bone marrow, Melanoma
Cell Ontology: CL:0000889
Papers: MicroRNA-155 coordinates the immunological landscape within murine melanoma and correlates with immunity in human cancers. JCI insight 2019 (PMID 30721153)
